# BBX (BBX high mobility group box domain containing)

Organism: Homo sapiens
Source: ChEA3 tissue library, other lower GI
Content: genes co-expressed with the factor in samples of this tissue

Co-expressed genes (300):
TMTC3, RDX, GMPS, MIS18BP1, DCBLD2, FRS2, ATRX, PCNX4, SMAD5, ZNF260, CFAP97, FAM171B, MPHOSPH9, RP11-210N13.1, OSBPL8, FKTN, NEDD1, ERGIC2, TNPO1, ZNF354C, SP4, ZNF148, MANEA, HLTF, EIF2AK2,
MAN1A2, BCLAF1, G2E3, PRPF40A, TMEM106B, GPR180, ZDHHC2, HECTD2, GULP1, POT1, ZBTB41, U2SURP, SUV39H2, STYX, LRRC58, SNAPC3, CEP85L, DCAF10, ICE2, PTAR1, PHIP, NAA15, CDC27, GPRASP3, PHF6,
SLC30A6, EXOC5, SMARCAD1, LMAN1, VIRMA, EPM2AIP1, SKIC3, DGKH, TRIM33, LZTFL1, TMEM170B, TMEM184C, DZIP3, REST, PTPN4, ZFP69B, DHX36, ETAA1, EFCAB7, THOC2, ZFP1, ARL6, MIB1, RNMT, QKI,
VMA21, KATNAL1, UFL1, PYGO1, FAM120C, CHIC1, QSER1, TLK1, PSIP1, ITGAV, MRPL42, ZBTB33, FXR1, GNPDA2, CLOCK, DCAF16, PABPC4L, TMED8, SLAIN2, GTF3C4, YIPF6, TAF9B, SLC25A40, PRKD3, RO60,
INSL4, ZNF510, C18orf54, AKAP11, RRM2B, CHM, CEP290, RTKN2, PPP2R5E, MTX3, FZD3, KIF20B, KRR1, CNOT7, IPO11, SOCS4, HACD4, TRIM23, RFX3, CEP78, TRIM13, PIK3C2A, TRIP11, CCNT1, IFT80,
MBLAC2, TIGD7, AEBP2, SLC39A10, CUL5, SMC2, GXYLT1, COPS2, OR11A1, NUCKS1, RNGTT, ZFP30, RUFY2, PARP11, TASOR, INTS2, RBAK, MIER1, ZNF680, WDR36, GTF2A1, TAF2, SPATA31H1, CAMSAP2, DPY19L3,
SPATA6, ZNF709, TRUB1, SAXO6, TRIM37, JMY, RBBP9, RB1, SMC6, SLC30A7, SMARCA1, HSPA4, OXR1, HCFC2, ATF2, UBXN7, HAUS6, ZFYVE16, TSNAX-DISC1, FBXO5, ZMYM1, RSF1, DUS4L, MOSPD2, DCTN4,
ZFR, RBM26, RBPJ, TMEM263, ZFP28, FIGNL1, ASF1A, RFTN2, LTN1, CRYZP1, CIP2A, B3GLCT, NUDT21, PBRM1, TWSG1, MAPK1IP1L, BNIP3L, CARF, NPAT, DCAF17, WDHD1, CHML, RNF150, CPSF2, UGGT2,
AP1S2, ZNF449, PIAS2, MYEF2, RLIM, ATP11C, ZKSCAN1, FBXL17, PCDH15, RP11-598P20.3, ZYG11B, CPNE3, FERRY3, ZNF732, PARPBP, ZBTB44, AMMECR1, CENPI, NLGN1, SCAF11, CTDSPL2, PPAT, ECT2, PDC, CEP57L1,
TRPC1, FAM111B, MRE11, LNPK, FNIP1, MICU3, XPO4, SNRPGP4, APPL1, CBLL1, PPIP5K2, BTBD7, PAFAH1B2, CACUL1, PTPRG, RBBP4, RIMOC1, ZNF572, GOPC, ANKRD13C, DIMT1, USP46, EIF4E, CDK19, WDR35,
ALG10B, SMARCA5, GEN1, ZNF420, SPATA7, TNKS, B3GALNT1, MSL2, THOC1, CLHC1, PHTF2, OTUD6B, NMD3, PABPC1P7, DHX40, AFF4, FANCB, ZBTB24, SAMTOR, MAP4K5, TMEM33, PLK4, GTPBP10, ZBED8, GTF3C3,
KBTBD7, PHC3, CCDC14, PIGN, MAP9, NEMP1, CDC73, IMPACT, ABCE1, BPNT2, ZNF770, E2F7, ACAP2, BBS10, UBLCP1, ZNF93, SYCP2, SLC36A4, ZNF624, USP37, SSR1, ZNF678, TCERG1, SOHLH2, SIKE1
